Organism: Xenopus laevis
Source: Gene Ontology annotations
Aspect: biological process
Evidence codes: IEA electronic annotation

Genes annotated directly (2):
- bax.S (BCL2-associated X protein S homeolog): acts upstream of or within, IEA
- bax.L (BCL2-associated X protein L homeolog): acts upstream of or within, IEA

GO term: release of cytochrome c from mitochondria
The process that results in the movement of cytochrome c from the mitochondrial intermembrane space into the cytosol, which is part of the apoptotic signaling pathway and leads to caspase activation.
Identifier: GO:0001836
Parent terms: is a apoptotic mitochondrial changes; part of apoptotic signaling pathway
